TBC1D19 (Homo sapiens): relations recorded in MSigDB transcription factor motif sets

TBC1D19 has its expression controlled by FOXC1; POU3F2.